# AG1478

Organism: Homo sapiens
Source: DSigDB
Evidence: kinase inhibitor profiling, LINCS panel

Targets (31):
- ABL1 (ABL proto-oncogene 1, non-receptor tyrosine kinase): 2.3% of control activity at 10uM; 2.5% of control activity at 10uM; 1.4% of control activity at 10uM; 6.6% of control activity at 10uM
- BLK (BLK proto-oncogene, Src family tyrosine kinase): 7.1% of control activity at 10uM
- BUB1 (BUB1 mitotic checkpoint serine/threonine kinase): 0.3% of control activity at 10uM
- CHEK2 (checkpoint kinase 2): 6.7% of control activity at 10uM
- CIT (citron rho-interacting serine/threonine kinase): 7.4% of control activity at 10uM
- DDR1 (discoidin domain receptor tyrosine kinase 1): 1.9% of control activity at 10uM
- EGFR (epidermal growth factor receptor): 1.4% of control activity at 10uM; 0.1% of control activity at 10uM; 3.2% of control activity at 10uM; 0.9% of control activity at 10uM
- EPHA6 (EPH receptor A6): 11.0% of control activity at 10uM
- ERBB2 (erb-b2 receptor tyrosine kinase 2): 0.3% of control activity at 10uM
- ERBB4 (erb-b2 receptor tyrosine kinase 4): 3.5% of control activity at 10uM
- FLT3 (fms related receptor tyrosine kinase 3): 11.0% of control activity at 10uM; 7.2% of control activity at 10uM; 15.0% of control activity at 10uM
- GAK (cyclin G associated kinase): 0.0% of control activity at 10uM
- HCK (HCK proto-oncogene, Src family tyrosine kinase): 6.8% of control activity at 10uM
- HIPK4 (homeodomain interacting protein kinase 4): 6.1% of control activity at 10uM
- IRAK1 (interleukin 1 receptor associated kinase 1): 5.6% of control activity at 10uM
- IRAK4 (interleukin 1 receptor associated kinase 4): 8.9% of control activity at 10uM
- LCK (LCK proto-oncogene, Src family tyrosine kinase): 5.4% of control activity at 10uM
- LYN (LYN proto-oncogene, Src family tyrosine kinase): 11.0% of control activity at 10uM
- MAP2K5 (mitogen-activated protein kinase kinase 5): 3.5% of control activity at 10uM
- MAP3K19 (mitogen-activated protein kinase kinase kinase 19): 3.2% of control activity at 10uM
- MAP3K3 (mitogen-activated protein kinase kinase kinase 3): 6.6% of control activity at 10uM
- MAPK10 (mitogen-activated protein kinase 10): 9.8% of control activity at 10uM
- MAPKAPK5 (MAPK activated protein kinase 5): 9.9% of control activity at 10uM
- MKNK1 (MAPK interacting serine/threonine kinase 1): 4.6% of control activity at 10uM
- MKNK2 (MAPK interacting serine/threonine kinase 2): 3.9% of control activity at 10uM
- PIK3C2B (phosphatidylinositol-4-phosphate 3-kinase catalytic subunit type 2 beta): 7.6% of control activity at 10uM
- PIP5K1C (phosphatidylinositol-4-phosphate 5-kinase type 1 gamma): 14.0% of control activity at 10uM
- RET (ret proto-oncogene): 7.0% of control activity at 10uM; 3.4% of control activity at 10uM
- SLK (STE20 like kinase): 2.0% of control activity at 10uM
- SRC (SRC proto-oncogene, non-receptor tyrosine kinase): 9.9% of control activity at 10uM
- STK10 (serine/threonine kinase 10): 1.5% of control activity at 10uM
